# sensory organ morphogenesis

Organism: Xenopus tropicalis
Source: Gene Ontology annotations
Aspect: biological process
Evidence codes: IEA electronic annotation

Morphogenesis of a sensory organ. A sensory organ is defined as a tissue or set of tissues that work together to receive and transmit signals from external or internal stimuli. Morphogenesis is the process in which anatomical structures are generated and organized. Organs are commonly observed as visibly distinct structures, but may also exist as loosely associated clusters of cells that work together to perform a specific function or functions.

Genes annotated directly (1):
- jag1 (jagged 1): acts upstream of or within, IEA

Further genes annotated to more specific terms (38):
ppp2r3a, mfap2, tdrd7, sox11, ift122, nkd1, rpgrip1l, rs1, shroom2, rpgrip1, sox9, mfap5, chd7, notch4, poc5, tmie, prom1, xirp1, otop1, rdh13, reep6, ttc39c, phactr4, pdzd7, dzank1,
sobp, agtpbp1, whrn, crx, ush1c, sox4, otop1.2, myo6, dll1, sox12, celsr2, sparc, prox1

Identifier: GO:0090596
Parent terms: is a animal organ morphogenesis; part of sensory organ development
Child terms with annotated genes: ear morphogenesis (12); eye morphogenesis (27)
